chemical compound accumulation: increased (NADH)
Saccharomyces cerevisiae S288C, Saccharomyces Genome Database phenotype annotations

Parent terms: is a chemical compound accumulation: increased

Genes whose perturbation gives this phenotype (6):
- CDC48 (AAA family ATPase CDC48): conditional, classical genetics, 1.4-fold increase in NADH relative to wt PMID:36761826
- NMA1 (nicotinamide-nucleotide adenylyltransferase NMA1): overexpression, classical genetics, significant increase in NADH levels relative to wt, during nutrient-abundant early log phase and nut PMID:41999890
- NMA2 (nicotinamide-nucleotide adenylyltransferase NMA2): overexpression, classical genetics, significant increase in NADH levels relative to wt, during nutrient-abundant early log phase and nut PMID:41999890
- SMN1 (Smn1p): null, classical genetics, order of magnitude increase in the levels of NADH relative to wt cells PMID:35123996
- SOD1 (superoxide dismutase SOD1): null, classical genetics, 1.4-fold increase in the levels of NADH in the null mutant PMID:36614102
- YIA6 (NAD+ transporter): overexpression, classical genetics, increase in mitochondrial NADH, measured starting from the diauxic shift PMID:30619489
